Organism: Candida albicans SC5314
Source: Gene Ontology annotations
Aspect: molecular function
Evidence codes: IBA biological aspect of ancestor

Genes annotated directly (1):
- POL30 (proliferating cell nuclear antigen): enables, IBA

GO term: DNA polymerase processivity factor activity
An enzyme regulator activity that increases the processivity of polymerization by DNA polymerase, by allowing the polymerase to move rapidly along DNA while remaining topologically bound to it.
Identifier: GO:0030337
Synonyms: processivity clamp
Parent terms: is a enzyme activator activity
